# regulation of autophagosome assembly

Organism: Homo sapiens
Source: Harmonizome dataset GO Biological Process Annotations 2025
Set type: biological process
Association: gene-biological process associations from curated gene annotations
Measurement: association by literature curation

Genes (45):
EFNB1 SNX30 ATM SMCR8 WIPI1 SNX4 UBQLN2 WDR45 RAB1B MOAP1 RNF186 LRRK2 TBC1D14 SCFD1 RAB3GAP2 LRSAM1 SEC22B RALB TBC1D12 RAB5A LZTS1 TMEM39A ATG2A RAB3GAP1 NUPR1
PIP4K2C MTMR3 MTOR FEZ2 PIP4K2B PHF23 SNX7 EPHB2 ELAPOR1 PIP4K2A PIKFYVE SNX18 CHEK2 C9orf72 SH3GLB1 PINK1 TRIM32 IFT20 MTM1 IFT88

Link: http://amigo.geneontology.org/amigo/term/GO:2000785
